Organism: Xenopus tropicalis
Source: Gene Ontology annotations
Aspect: biological process
Evidence codes: ISS sequence or structural similarity

Genes annotated directly (1):
- tsku (tsukushi, small leucine rich proteoglycan): acts upstream of or within, ISS

Further genes annotated to more specific terms (2):
- ctdspl2 (CTD small phosphatase like 2)
- sox9 (SRY-box 9)

GO term: growth plate cartilage chondrocyte development
The progression of a growth plate cartilage chondrocyte over time from after its fate commitment to the mature cell.
Identifier: GO:0003431
Parent terms: is a chondrocyte development involved in endochondral bone morphogenesis; part of growth plate cartilage chondrocyte differentiation
Child terms with annotated genes: growth plate cartilage chondrocyte growth (2)
